Organism: Homo sapiens
Source: ChEA3 tissue library, breast
Content: genes co-expressed with the factor in samples of this tissue

Co-expressed genes (300):
MARK3P3 XXBAC-B476C20.10 AHCYP8 RPL23AP30 BNIP3P38 PHF13 RP11-434C1.6 HNRNPA1P73 BTF3P5 AC000374.1 RP11-342M1.6 RP5-934G17.6 RBM44 LYPD8 MTND6P18 LY9 DUTP1 RPL21P66 KRT18P32 OR4Q3 RP11-713H12.2 RIPOR1 CTC-458A3.1 RP11-2H8.4 CYCSP38
IMPDH1P4 RP11-490K7.1 CLEC19A SBF1P1 PTH2 CALML6 PPIAP16 ACTMAP PCNPP5 MTR ARIH1 RP11-330L19.2 HNRNPKP2 RP11-162A23.5 RPL21P43 TRAV8-2 RP3-468K18.7 AGGF1P1 UBA52P7 MTCYBP3 AMY2A RPL31P7 MYL6P5 ZZEF1 CYLC2
GAPDHP27 ARFRP1 RP11-267J23.1 HSD17B8 MUC21 GNL1 RP11-92K2.2 GXYLT1P6 RP11-57C13.5 RP11-366I13.3 CENPC CTD-2014B16.2 AMZ2P1 RPL31P59 UROC1 LRRC47 EEF1A1P21 ILRUN SPOCK2 SBF1 RP11-488L18.1 AP000354.2 USH1G TDRD3 STK38
VN1R1 MYL6P3 RP11-382J24.2 PRKXP1 PBXIP1 IL9RP3 TAOK2 RPL21P33 FTH1P4 FDPSP3 CTB-50L17.2 RP11-777J24.1 RPL31P63 ALG1 CTD-2576F9.1 ABCC1 RP11-380G5.3 HNRNPKP1 RP11-56B16.2 AC009414.1 AC006335.11 CTC-543D15.1 EEF1A1P20 ZNF275 CTLA4
RP11-339A7.1 SPHK2 RP11-118F2.2 ADAMTS20 SRRM5 RDH8 UBXN1 TMPRSS6 RP11-203F10.6 GAPDHP67 EEF1A1P2 CTB-33G10.1 MCTP2 RP11-193E15.4 CTR9 GAPDHP68 RP4-742C19.12 RBM5 ADCY10 GAPDHP41 RPS26P28 SLC22A9 GAPDHP71 RBBP8P1 IFT88
MDC1 HLA-DQB2 RP11-368J21.3 MYL6P2 FAM216B RP11-23J18.1 RP11-613M5.2 AC007325.3 AC023491.1 RP11-278L15.6 TPRN RP11-369K16.1 RPL4P5 GAPDHP66 SP140 RPRD1B TOX GAPDHP74 FTH1P23 TNFRSF4 GAPDHP70 PNPLA8 RP11-756A22.7 FBXW12 ZBTB43
ZGPAT ZBP1 ZP2 RP11-159J3.1 AC010733.5 USP50 FOXI3 GAPDHP25 EEF1A1P24 AC073052.1 EOMES PABPC1P7 EEF1A1P8 AL365202.1 TRGV3 NOP53 GAPDHP64 SELENOS ZNF181 SIGLEC14 CRB1 RAC1P2 MIGA2 SLC26A10P APRT
CCNT1 GAPDHP58 ALPK1 FTH1P21 WFDC8 FAN1 ARRDC5 NPM1P42 MTCO1P24 DYDC2 DMRT1 IGHVII-28-2 RPL21P75 UVSSA KRT17P3 TMCO4 EEF1A1P22 GAPDHP40 EEF1A1P1 GAPDHP2 OGA GLRA1 SSC5D RP11-64K7.1 GAPDHP15
DUXA ZNF57 NPM1P25 F5 HNRNPUP1 NKD2 ARSF RP11-104D3.2 IFT22 EEF1A1P26 HSPA8P5 RPL4P1 EEF1A1P29 OR7E105P EEF1A1P16 RP11-583F2.1 SPATA2P1 PTPN22 ZNF84 AC005086.1 NXF1 PKD2L2 TAF5 ADGRD1 ACSL6
EEF1A1P4 RP11-48B14.1 PTK2B FMO9P HSPD1P6 HSPA1L NPIPB11 COMMD3-BMI1 ZNF597 GAPDHP69 EPN2 EEF1A1P38 PPP2R5C USP9YP4 KLK14 EEF1A1P14 SRP54 RP11-734J24.1 CTD-2063L20.1 TAF1 EEF1A1P25 MYL6P1 RGPD3 NPM1P37 MTCO1P15
RPS4XP6 LDLRAD4 POU5F2 FTH1P8 PPHLN1 SPATA21 ZNF90P1 DNAAF6 ZNF823 ARRDC2 AC138969.4 MGRN1 AMY1A EEF1A1P30 RASGRF2 GAPDHP38 UNC5C AMY1B EEF1A1P3 RP11-99A14.1 FAM219B EEF1A1P10 ZNF780B DDX56 RP5-1187M17.10
EDA2R USP4 NPM1P34 ENPP7 ITPRID1 FTH1P3 PARN TAFA2 HAUS8 GLYR1 PRKD1 MKRN5P GS1-114I9.3 GAPDHP21 KLHL25 RPL23AP65 GAREM1 GAPDHP65 RP11-368M16.3 ATP11A FSD1L RP11-347C12.1 RP11-378G13.2 EEF1A1P7 RP11-1016B18.1

Transcription factor: CSRNP2 (cysteine and serine rich nuclear protein 2)
